# unconventional myosin complex

Organism: Homo sapiens
Source: Harmonizome dataset COMPARTMENTS Text-mining Protein Localization Evidence Scores
Set type: cellular component
Association: protein-cellular component associations from automated text-mining of biomedical literature
Measurement: association by text-mining

A portmanteau term for myosins other than myosin II. (Gene Ontology, GO_0016461)

Genes (170):
MYH9, MYO5A, MYLK, MYH10, MYO6, MYO7A, MYO1A, MYL12A, S100A4, MYO1B, MYO10, MYH14, LARP6, MYH11, SLC25A16, MYO1C, CALM3, CALM2, CALM1, PLEKHG6, PPFIBP1, MYO1E, SVIL, NRAP, MYO1F,
PPP1R12B, MYO18A, MYO15A, RILPL2, DNAH8, PRR15, UNC45B, MERTK, MYH7B, ROCK1, MYL6, TMEM237, ROCK1P1, CDC42, MSN, FGD5, ANLN, GSDME, FN1, TULP1, TPM1, RDX, ALKBH4, MYO7B, PPP1R14A,
RAP2C, MYO5C, MYO9A, VCL, GDF1, KIF26B, DAPK3, MYH4, ECT2, OVGP1, PPP1R16A, MYO5B, DNM2, MYO19, EZR, RHOJ, CDC42BPB, EPB41, CLPTM1L, MYOC, RAC3, RAC1, UNC45A, APOL1, CSN1S1,
SPATA13, CAVIN4, CTTN, AVIL, CPA4, ARHGEF18, CALD1, CSPP1, PLEK, MYO18B, AKT1, DAP, RASA1, ST6GAL1, TWF2, NPHS2, RACGAP1, DDR1, RAPGEF2, MYL2, S100A1, PARD6A, ITGA8, TFEC, SHROOM3,
CSNK2A1, SRC, RAP1A, TTN, PPP1R12A, TAGLN, FMN1, SLC3A2, AXL, KIF1C, MYH2, MYBPH, MYH6, COCH, USF2, ARHGAP18, STARD13, VEZT, POU4F3, MBTPS1, PXN, CHN1, TRIM72, SLC5A1, MLPH,
DNM3, PAK2, COL4A5, VPS33A, MYO1D, CDH3, DAB2, NEB, BCO1, CPA3, CDH1, ACTG1, MYL9, TIAM1, KDELR1, EMP1, MYOM2, FEV, FHL1, DUX4L6, COL4A3, DIO1, CDH2, MYOZ1, CDIPT,
AQP2, ARHGAP4, ING3, MYO9B, TTK, WHRN, USF1, EEF1A1, TSPO, ARF1, ALS2, MLC1, GIPC1, CALR, LMNB1, SNORA29, PTPN1, PLS1, VAPA, VEGFA
